Gene set: visual learning
Species: Homo sapiens
Database: Harmonizome dataset GO Biological Process Annotations 2025
Description: Any process in an organism in which a change in behavior of an individual occurs in response to repeated exposure to a visual cue. (Gene Ontology, GO_0008542)
Link: http://amigo.geneontology.org/amigo/term/GO:0008542
Set type: biological process
Association: gene-biological process associations from curated gene annotations
Measurement: association by literature curation

Genes (13):
ABCA7, APP, CHRNB2, DRD1, DRD2, DRD3, FOXB1, GPRIN1, NETO1, NF1, PLN, RGS14, TAFA2
